Set: MIGRAINE - CLINIC-BASED
Species: Homo sapiens
Database: Enrichr library GWAS Catalog 2025
Set type: genes mapped to variants associated with a trait
Resource: https://www.ebi.ac.uk/gwas

Genes (9):
- TGFBR2 (transforming growth factor beta receptor 2)
- MEF2D (myocyte enhancer factor 2D)
- NAXE (NAD(P)HX epimerase)
- ASTN2 (astrotactin 2)
- PHACTR1 (phosphatase and actin regulator 1)
- LRP1 (LDL receptor related protein 1)
- FHL5 (four and a half LIM domains 5)
- TRPM8 (transient receptor potential cation channel subfamily M member 8)
- AJAP1 (adherens junctions associated protein 1)
